regulation of Ras protein signal transduction (GO:0046578)
Drosophila melanogaster, FlyEnrichr library GO Biological Process 2018

Set type: genes annotated to a Gene Ontology biological process

Genes (69):
- klu (klumpfuss)
- S6kII (Ribosomal protein S6 kinase II)
- Sur-8 (Sur-8)
- Rabex-5 (Rabaptin-5-associated exchange factor for Rab5)
- Rab3GAP1 (RAB3 GTPase activating protein subunit 1)
- pns (pinstripe)
- CG34393 (uncharacterized protein)
- RhoGAP92B (Rho GTPase activating protein at 92B)
- aop (anterior open)
- Ziz (Zizimin)
- chb (chromosome bows)
- Spec2 (Spec2)
- Sbf (SET domain binding factor)
- aru (arouser)
- alph (alphabet)
- Sumo (Small ubiquitin like modifier)
- MESR4 (Misexpression suppressor of ras 4)
- raskol (raskol)
- Epac (Exchange protein directly activated by cAMP)
- garz (gartenzwerg)
- Strip (Striatin interacting protein)
- Rlip (Ral interacting protein)
- CG7369 (uncharacterized protein)
- CG18659 (uncharacterized protein)
- dos (daughter of sevenless)
- CG9098 (uncharacterized protein)
- MESR6 (Misexpression suppressor of ras 6)
- Lk6 (Lk6 kinase)
- Fgop2 (Fibroblast growth factor receptor 1 oncogene partner 2)
- RhoGEF3 (Rho guanine nucleotide exchange factor 3)
- ArfGAP1 (ADP-ribosylation factor GTPase activating protein 1)
- Rab3-GEF (Rab3 GDP-GTP exchange factor)
- Crag (Calmodulin-binding protein related to a Rab3 GDP/GTP exchange protein)
- msn (misshapen)
- MESK4 (Misexpression suppressor of KSR 4)
- edl (ETS-domain lacking)
- sty (sprouty)
- RalGPS (Ral GEF with PH domain and SH3 binding motif)
- ksr (kinase suppressor of ras)
- cnk (connector enhancer of ksr)
- Rgl (Ral guanine nucleotide dissociation stimulator-like)
- 14-3-3zeta (14-3-3zeta)
- Sec71 (Secretory 71)
- NFAT (NFAT nuclear factor)
- Cka (Connector of kinase to AP-1)
- Fnta (Farnesyl transferase alpha subunit)
- ave (aveugle)
- ca (claret)
- Ptp61F (Protein tyrosine phosphatase 61F)
- Hmgcr (HMG Coenzyme A reductase)
- Pp1-87B (Protein phosphatase 1 at 87B)
- Rich (RIC1 homolog)
- RasGAP1 (Ras GTPase activating protein 1)
- Mob4 (MOB kinase activator 4)
- Slmap (Sarcolemma associated protein)
- Uba1 (Ubiquitin activating enzyme 1)
- Nf1 (Neurofibromin 1)
- Akap200 (A kinase anchor protein 200)
- heix (heixuedian)
- 14-3-3epsilon (14-3-3epsilon)
- MESK2 (Misexpression suppressor of KSR 2)
- Sos (Son of sevenless)
- Als2 (Amyotrophic lateral sclerosis 2)
- spri (sprint)
- Zir (Zizimin-related)
- betaggt-I (beta subunit of type I geranylgeranyl transferase)
- CG4853 (uncharacterized protein)
- Gapvd1 (GTPase activating protein and VPS9 domains 1)
- MESR3 (Misexpression suppressor of ras 3)
